Organism: Gallus gallus
Source: Gene Ontology annotations
Aspect: biological process
Evidence codes: IBA biological aspect of ancestor; IEA electronic annotation

Genes annotated directly (5):
- RFX6 (regulatory factor X6): involved in, IEA
- A0A8V0YYW8: involved in, IEA
- PAX6 (paired box 6): involved in, IBA
- MNX1 (motor neuron and pancreas homeobox 1): involved in, IBA
- A0A8V0XXN4: involved in, IBA

Further genes annotated to more specific terms (6):
CDK6, BMP6, DLL1, BMP4, CDH2, BMP5

GO term: type B pancreatic cell differentiation
The process in which relatively unspecialized cells acquire specialized structural and/or functional features of a type B pancreatic cell. A type B pancreatic cell is a cell located towards center of the islets of Langerhans that secretes insulin.
Identifier: GO:0003309
Synonyms: pancreatic B cell differentiation; pancreatic beta cell differentiation
Parent terms: is a enteroendocrine cell differentiation; part of endocrine pancreas development
Child terms with annotated genes: type B pancreatic cell development (6)
